Fibrillar collagens (COL)
Homo sapiens, HGNC gene groups

References: PMID:20386646.

Identifier: HGNC group 2247
Parent terms: subgroup of Collagens (COL)

Members (11):
COL11A1 COL11A2 COL1A1 COL1A2 COL24A1 COL27A1 COL2A1 COL3A1 COL5A1 COL5A2 COL5A3
